Organism: Nakaseomyces glabratus CBS 138
Source: Gene Ontology annotations
Aspect: molecular function
Evidence codes: IEA electronic annotation

Genes annotated directly (1):
- CAGL0E01617g: enables, IEA

GO term: magnesium ion transmembrane transporter activity
Enables the transfer of magnesium (Mg) ions from one side of a membrane to the other.
Identifier: GO:0015095
Parent terms: is a metal ion transmembrane transporter activity
